Organism: Homo sapiens
Source: DisGeNET, curated associations
Class: Disease or Syndrome

Associated genes (7):
- ITGB3 (integrin subunit beta 3): score 0.51; ORPHANET; 2 papers
- ITGA2B (integrin subunit alpha 2b): score 0.50; ORPHANET; 1 papers
- ACTN1 (actinin alpha 1): score 0.32; ORPHANET; 1 papers
- GP1BB (glycoprotein Ib platelet subunit beta): score 0.31; ORPHANET; 1 papers
- TPM4 (tropomyosin 4): score 0.30; ORPHANET; 1 papers
- GFI1B (growth factor independent 1B transcriptional repressor): score 0.30; ORPHANET; 1 papers
- TUBB1 (tubulin beta 1 class VI): score 0.30; ORPHANET; 1 papers

Disease: Autosomal dominant macrothrombocytopenia
UMLS: C4304021
